microRNA set: GO0016874 ligase activity
Species: Mus musculus
Database: miEAA, miRWalk GO mature

microRNAs (44):
mmu-let-7b-5p, mmu-miR-106a-5p, mmu-miR-124-3p, mmu-miR-127-5p, mmu-miR-136-5p, mmu-miR-140-5p, mmu-miR-146a-5p, mmu-miR-149-5p, mmu-miR-155-5p, mmu-miR-15a-5p, mmu-miR-17-5p, mmu-miR-181a-5p, mmu-miR-190a-5p, mmu-miR-19b-3p, mmu-miR-20b-5p, mmu-miR-21a-5p, mmu-miR-22-3p, mmu-miR-223-3p, mmu-miR-23a-3p, mmu-miR-24-3p, mmu-miR-25-3p, mmu-miR-26a-5p, mmu-miR-297a-5p, mmu-miR-298-5p, mmu-miR-301a-3p,
mmu-miR-301b-3p, mmu-miR-30e-5p, mmu-miR-324-3p, mmu-miR-340-5p, mmu-miR-34b-5p, mmu-miR-351-5p, mmu-miR-362-5p, mmu-miR-411-3p, mmu-miR-425-5p, mmu-miR-451a, mmu-miR-466h-5p, mmu-miR-470-5p, mmu-miR-483-3p, mmu-miR-501-3p, mmu-miR-541-5p, mmu-miR-758-3p, mmu-miR-7b-5p, mmu-miR-9-5p, mmu-miR-92a-3p
